peroxisomal matrix
Mus musculus, Gene Ontology annotations

The volume contained within the membranes of a peroxisome; in many cells the matrix contains a crystalloid core largely composed of urate oxidase.

Identifier: GO:0005782
Synonyms: peroxisomal lumen
Parent terms: is a microbody lumen; part of peroxisome
Aspect: cellular component
Evidence codes: EXP inferred from experiment; IBA biological aspect of ancestor; IDA direct assay; IEA electronic annotation; IMP mutant phenotype; ISO sequence orthology; ISS sequence or structural similarity; TAS traceable author statement

Genes annotated directly (34):
- Hao2 (hydroxyacid oxidase 2): is active in, IBA | located in, IEA; ISO
- Eci3 (enoyl-Coenzyme A delta isomerase 3): is active in, IBA | located in, ISO
- Prdx5 (peroxiredoxin 5): located in, ISS; IEA; ISO; ISS PMID:10514471
- Paox (polyamine oxidase (exo-N4-amino)): located in, ISO; IEA
- Scp2 (sterol carrier protein 2, liver): located in, TAS; ISO; ISS
- Phyh (phytanoyl-CoA hydroxylase): located in, TAS
- Hao1 (hydroxyacid oxidase 1, liver): located in, ISS; IEA; ISO
- Acox3 (acyl-Coenzyme A oxidase 3, pristanoyl): located in, TAS PMID:10806321
- Agxt (alanine-glyoxylate aminotransferase): located in, IEA; ISO
- Lonp2 (lon peptidase 2, peroxisomal): located in, IEA; ISO; ISS PMID:14561759
- Crym (crystallin, mu): is active in, IDA PMID:25214427
- Nudt7 (nudix hydrolase 7): located in, TAS; IEA
- Atm (ataxia telangiectasia mutated): is active in, ISS; IEA; ISO | located in, ISS; IEA
- Acaa1b (acetyl-Coenzyme A acyltransferase 1B): is active in, IDA PMID:15043762 | located in, IEA
- Mlycd (malonyl-CoA decarboxylase): is active in, IBA | located in, ISS; IEA; ISO
- Agps (alkylglycerone phosphate synthase): located in, TAS
- Acot8 (acyl-CoA thioesterase 8): is active in, IDA PMID:11673457; IBA | located in, IEA; ISO
- Acaa1a (acetyl-Coenzyme A acyltransferase 1A): located in, TAS; IEA
- Gnpat (glyceronephosphate O-acyltransferase): located in, TAS PMID:10395968
- Hsd17b4 (hydroxysteroid (17-beta) dehydrogenase 4): is active in, IMP PMID:10748062 | located in, TAS
- Eci2 (enoyl-Coenzyme A delta isomerase 2): is active in, IBA | located in, EXP PMID:24344334; IEA; ISO; ISS PMID:10419495
- Dao (D-amino acid oxidase): is active in, IDA PMID:25214427; IBA | located in, IDA PMID:1686595; IEA; ISO
- Tysnd1 (trypsin domain containing 1): located in, TAS; IEA
- Pex7 (peroxisomal biogenesis factor 7): is active in, ISS; IBA; ISO | located in, ISS; IEA; ISO
- Ddo (D-aspartate oxidase): is active in, IBA | located in, ISS; IEA; ISO
- Pipox (pipecolic acid oxidase): is active in, IDA PMID:25214427
- Idh1 (isocitrate dehydrogenase 1 (NADP+), soluble): is active in, IDA PMID:18275837
- Ide (insulin degrading enzyme): is active in, IBA | located in, ISO
- Hspd1 (heat shock protein 1 (chaperonin)): located in, ISO; IEA
- Ehhadh (enoyl-Coenzyme A, hydratase/3-hydroxyacyl Coenzyme A dehydrogenase): is active in, IDA PMID:39766215
- Cat (catalase): located in, EXP PMID:2868912; IEA; ISO
- Acox1 (acyl-Coenzyme A oxidase 1, palmitoyl): is active in, IMP PMID:8798738
- Pex5 (peroxisomal biogenesis factor 5): is active in, ISS; ISO | located in, ISS; IEA; ISO
- Abcd3 (ATP-binding cassette, sub-family D member 3): located in, IEA; ISO

Genes annotated directly: located in, ISO (4):
- Fabp1 (fatty acid binding protein 1, liver)
- Mvd (mevalonate (diphospho) decarboxylase)
- Prdx1 (peroxiredoxin 1)
- Pomc (pro-opiomelanocortin-alpha)
